Organism: Rattus norvegicus
Source: Gene Ontology annotations
Aspect: molecular function
Evidence codes: IBA biological aspect of ancestor; ISO sequence orthology

Genes annotated directly (2):
- Msl3 (MSL complex subunit 3): enables, IBA; ISO
- Msl3l2 (male-specific lethal 3-like 2): enables, IBA

Genes annotated directly: enables, ISO (4):
- Baz2a (bromodomain adjacent to zinc finger domain, 2A)
- Brd4 (bromodomain containing 4)
- Dpf2 (double PHD fingers 2)
- Taf1 (TATA-box binding protein associated factor 1)

GO term: histone H4K16ac reader activity
A histone reader that recognizes a histone H4 acetylated at lysine 16.
Identifier: GO:0140046
Parent terms: is a histone H4 reader activity
